microRNA set: GO0043029 t cell homeostasis
Species: Homo sapiens
Database: miEAA, miRWalk GO mature

microRNAs (82):
hsa-miR-192-5p, hsa-miR-7-5p, hsa-miR-182-5p, hsa-miR-29b-3p, hsa-miR-181d-5p, hsa-miR-335-5p, hsa-miR-200b-3p, hsa-let-7f-5p, hsa-miR-25-3p, hsa-miR-128-3p, hsa-miR-136-5p, hsa-miR-744-5p, hsa-miR-331-3p, hsa-miR-26b-5p, hsa-miR-324-3p, hsa-miR-34c-5p, hsa-miR-630, hsa-let-7f-2-3p, hsa-miR-215-5p, hsa-miR-31-5p, hsa-miR-125b-5p, hsa-mir-31, hsa-miR-221-3p, hsa-miR-32-5p, hsa-miR-200c-3p,
hsa-miR-10b-5p, hsa-miR-24-3p, hsa-miR-186-5p, hsa-let-7a-5p, hsa-miR-23b-3p, hsa-miR-29a-3p, hsa-miR-222-3p, hsa-miR-181b-5p, hsa-miR-1229-3p, hsa-miR-16-5p, hsa-miR-34b-5p, hsa-miR-103a-3p, hsa-miR-429, hsa-miR-138-5p, hsa-miR-34b-3p, hsa-miR-30d-5p, hsa-miR-494-3p, hsa-miR-96-5p, hsa-miR-24-2-5p, hsa-miR-150-5p, hsa-miR-615-3p, hsa-miR-18a-3p, hsa-miR-19a-3p, hsa-miR-20a-5p, hsa-miR-195-5p,
hsa-let-7c-5p, hsa-mir-186, hsa-miR-124-3p, hsa-miR-449a, hsa-miR-15a-5p, hsa-miR-340-5p, hsa-miR-122-5p, hsa-miR-29c-3p, hsa-miR-21-5p, hsa-miR-93-3p, hsa-miR-34a-5p, hsa-miR-19b-3p, hsa-miR-148a-3p, hsa-miR-365a-3p, hsa-miR-17-5p, hsa-miR-143-3p, hsa-let-7b-5p, hsa-miR-18a-5p, hsa-miR-181a-5p, hsa-miR-296-5p, hsa-miR-196a-5p, hsa-miR-633, hsa-miR-204-5p, hsa-miR-153-3p, hsa-miR-1-3p,
hsa-miR-451a, hsa-miR-98-5p, hsa-miR-181c-5p, hsa-miR-193b-3p, hsa-miR-375-3p, hsa-miR-196b-5p, hsa-miR-15b-5p
